Organism: Sus scrofa
Source: Gene Ontology annotations
Aspect: molecular function
Evidence codes: IBA biological aspect of ancestor; IEA electronic annotation

Genes annotated directly: enables, IEA; IBA (13):
- A0A5G2QJ65
- A0A5G2QRS4
- A0A5G2QVR3
- A0A5G2R5Q3
- A0A5G2R788
- A0A5G2RD02
- A0A8W4F6J9
- A0A8W4FAP3
- A0A8W4FDG2
- A0A8W4FHZ5
- A0A8W4FNM0
- APEX1 (apurinic/apyrimidinic endodeoxyribonuclease 1)
- APEX2 (apurinic/apyrimidinic endodeoxyribonuclease 2)

Genes annotated directly: enables, IEA (12):
RAD9A, A0A8W4FBK5, A0A8W4FG25, TREX1, A0A8W4FG58, A0A5G2QYA5, A0A8W4FH15, A0A8W4FN76, A0A8W4FP87, A0A8W4F6M0, A0A8W4FPC2, A0A8W4FLX7

GO term: double-stranded DNA 3'-5' DNA exonuclease activity
Catalysis of the sequential cleavage of mononucleotides from a free 3' terminus of a double-stranded DNA molecule.
Identifier: GO:0008311
Synonyms: double-stranded DNA 3'-5' exodeoxyribonuclease activity
Parent terms: is a 3'-5'-DNA exonuclease activity; is a double-stranded DNA exodeoxyribonuclease activity
